mmu-miR-20b-5p (part 2 of 2)
Mus musculus, DIANA-TarBase v9

Targets supported by HITS-CLIP, continued:
Zfp407, Fzd6, Glyr1, Zfp777, Usp48, Pcnx3, Mfsd1, Zfand3, Mnat1, Itgb3, Men1, Rab22a, Rab9, Rbm26, Zfp213, Ulk1, Gm2a, Fam72a, Xrn1, Stt3b, Cluh, Leprotl1, Echs1, H3c8, Dusp9,
Zfp62, Ric1, Lsm11, Lif, Inpp5k, Dbi, Trappc3, Nnt, Zfp65, Nck1, Bax, Zfp120, Elp1, Zfp72, Rgmb, Dnm1l, Cox15, L3mbtl3, Hmgn1, Trpv2, Usp36, Snap29, Rragc, Baz2b, Kpna2,
Tmem184b, Rps3, Surf4, Sytl2, Alg14, Parpbp, Cog7, Cdc73, Igf1r, Slc35a3, Zfp706, Grk2, Nid2, Ube2a, Slc35d2, Arf6, Mat2a, Jph2, Eid1, Polr2m, Herc3, Cdh11, Blmh, Ilf3, Des,
Dram2, Klhl8, Atf2, Ipo13, Prr11, Fbxo10, Plcl2, Slc72a1, Dclk2, Uri1, Polr3c, Fhl2, Adam9, Gramd1b, Rlf, Get4, Amotl2, Rpa3, Nckap1l, Mtfr1l, Macroh2a1, Copa, Atxn3, Tmpo, Suco,
Lmod3, Stil, Cald1, Serpinc1, Stk4, Pbx2, Asxl1, Klhl2, Alad, Tmc6, Purb, Sprtn, Ddah1, Itih4, Anapc10, Fryl, Snap23, Zfc3h1, Dad1, Gabbr2, Galnt3, Smtnl2, Prpf4, Myc, Dennd2d,
Mcfd2, Nfic, Ereg, F2rl2, Zfp738, Ppil3, Rab21, H2ac11, Riok3, Cbfa2t3, Rab5b, Stk11ip, Atp1b1, Larp4, Fam199x, Abhd4, Wiz, Gulo, Inppl1, Lpxn, Scaf11, Smarca2, Sec22c, Rarb, Il6ra,
Rest, Ubr2, Ngdn, Eif1a, Tmem109, Cnot8, Nfix, Mup3, Klhl31, Mknk2, Zfp157, Tle3, Zfp110, Tor1b, Acot8, Copz1, Snf8, Zfp729b, Ipcef1, Tmem163, Zkscan6, Lfng, Pcbp1, Fbxo28, Nasp,
Rbm34, Rnf122, Tmem185b, Fancc, Rdm1, Tbc1d30, Cisd2, Itgal, Vrk1, Unk, Lrpprc, Anks4b, Cdc40, Ly6e, Mast3, Emg1, Ift46, Ing2, Dennd1c, Pafah1b2, Usp16, Mynn, Sorl1, Cdh2, Nf1,
Tet3, Suv39h2, Cobll1, Tmem230, Cyld, Tbl2, Gnb4, Ugt1a1, Zbtb5, Atp1a2, Mtmr10, Mafg, Rbck1, Babam2, Hspa9, Jak1, Tbce, Rfx1, Abcb4, Tomm22, Apoe, Eef1a1, Rpa1, Atf7ip, Pogk,
Zcchc24, Cdr2, Setbp1, Tfcp2, Ei24, Flnc, Tbx18, Zfp217, Eif2ak3, Ccnt1, Golgb1, Kif1c, Chuk, Ccl7, Gbp7, Atg3, Sec16a, Arhgap42, Inf2, Rpp38, Smarca5, Tox, Abhd2, B4galnt1, Adora2a,
Ctr9, Dmwd, Fbxl4, Nfkbia, Tfeb, Nsg2, Sec24b, Ccl3, Lpl, Aldh4a1, Epb41l5, Vps35, Ppfibp2, Usp32, Dennd6a, Kidins220, Ammecr1, Cpne2, Ovca2, Wdfy3, Zfp280d, Hibch, Zfp580, Lcorl, Hip1,
Atp13a3, Tnfrsf1b, Ldlr, Stk39, Hdac2, Zfp322a, Scfd2, Cflar, Kctd10, Crem, Elovl5, Eif2b3, Igdcc4, Maea, Serf2, Ppp1r8, C8g, Cep120, Gskip, Wwp2, Myo6, Sharpin, Nol11, Mtarc2, Dgat2,
Dapp1, Zfp296, Bahcc1, Snx18, Kansl1, Sec31a, Mlkl, Emc4, Lurap1l, Chd7, Rtraf, Klhl41, Sec22a, Fahd1, Tefm, Map3k2, Larp1, Plekhm1, Insig2, Mpeg1, Eps15, Tfe3, Tbrg4, Zfp346, Thumpd3,
Ndrg1, Ndfip2, Nr4a3, Gldc, Siah2, Rexo2, Kbtbd7, Med12l, Sestd1, Tet1, Tmem256, Bcl9, Cdc34, Cmas, Gtpbp2, Pglyrp2, Upp1, Cpt1a, Myh1, Ptpn11, Map2k4, Camk2g, Dcaf10, Nr4a2, Cdca2,
Rab5a, Zmiz2, Amot, Rtf1, Pip4k2b, Scarb2, Sipa1l1, Arhgap20, Pdia3, Mob3a, Trim58, Wrnip1, Nifk, Zbtb40, Naglu, Cpeb3, Atp6v0d1, Ehmt1, Rpgrip1l, Dock8, Eno3, Shld1, Tut4, Zbtb34, Maml2,
Hmbox1, Hdac6, Nacc1, Eral1, Mrtfb, Rpusd1, Il6st, Traf6, Pik3r3, Prkce, Rab14, Mon2, Kpna1, Ift20, Slc16a12, Ncapg2, Lap3, Slc38a10, Slc25a5, Mex3c, Tln2, Kdm5c, Smug1, Ssbp2, Hipk3,
Limk2, Marcks, Birc6, Rab1a, Psen2, Brd10, Sec24a, Crybg2, Csnk2b, Ubn2, Plec, Huwe1, D16Ertd472e, Atxn10, Tram1, Pdhx, Rhof, Gmps, Taok3, Gas1, Pccb, Tmem243, Chka, Trim8, Tmem234,
Cers4, Bmp4, Tbc1d4, Bcl11a, Mxd4, Tasor2, Kcnip2, Xpo6, Pip4k2a, Prkcq, Zmpste24, Caskin2, Ube2n, Ncoa7, Prim2, Nup133, Gucd1, Serpina1c, Otud4, Rex1bd, Mark2, Gnai3, Dctd, Ints7, Serinc3,
Chfr, Nr6a1, Rmi2, Snx8, Msl2, Sec24d, Hnrnpl, Ppargc1b, Emb, Mbnl2, Wwtr1, Pde12, Rapgef6, Ptpn14, Sec24c, Wdr48, Parp10, Dpysl3, Mxd1, Stk3, Txn2, Sema7a, Xrcc4, Slc45a4, Tbccd1,
Tmem106b, Exosc5, Cacng1, Leng8, Jakmip1, Mrpl19, Dvl3, Dusp5, Sbf2, Cdc123, Smc3, Chtf8, Rpf2, Brms1l, Stk16, Unc45b, Polr3g, Ccni, Mllt3, Prdx3, Fign, Dipk2a, Ap5s1, Lrrc8a, Hmgb2,
Mapk14, Det1, Pi4k2b, Ap1g1, Tmem59, Shisal1, Ogfrl1, Rgp1, Cert1, Klhl3, Ppig, Rb1, Pofut1, Prr14l, Hsp90ab1, Prdm16, Pigm, Tor4a, Plk3, Map3k14, Klhl30, Tfrc, Sgca, Twf1, Alg9,
Sdr9c7, Wipi2, Racgap1, Zfp592, Rmi1, Mdm4, Rock1, Ikbip, Ppargc1a, Cbx8, Scamp2, Szt2, Fastkd2, Ctsc, Prep, Ola1, Tasp1, Ppp3cb, Rab33b, Rbm15, Hjurp, Tnrc6c, Atp5f1d, Ppp1cb, Kng2,
Pdp2, Opa1, Hira, Itk, Syne3, Pltp, Klhl22, Ldha, Ogfod3, Plekha7, Naca, Slc38a7, Wac, Suz12, Ube2g1, Ppp1r13b, St3gal4, mt-Nd1, N4bp2l1, Golga4, Mctp2, Mapk1ip1l, Ndufa2, Hsd17b7, Slc7a6,
Bptf, Usp13, Nup58, Ext1, Prrc2a, Ndufb3, Fam234b, Cdc20, Adamts5, Cyp2c68, Sfi1, Twnk, Rcor1, Ahcyl2, Actn2, Mdfic, Actr1a, Vps13b, Zbtb39, Acot7, Ttc13, Tra2a, Prpf38a, Btbd10, Itpr1,
Cltc, Dnajc11, Edil3, Smad2, Kdelr2, Dync2h1, Tmem128, Col6a3, Lima1, Golga3, Cct2, Wasf2, Myh9, Fuca1, Atad1, Lhfpl2, Ap3s2, Ppp4r3b, Zfp933, Baz2a, Sash3, Uba5, Apoa5, Myorg, Gcn1,
Ptar1, Usp39, Lrch3, Tbc1d8, Pcif1, Gpr132, Bcl2l2, Nr3c1, Ankrd9, Slc3a2, Aasdh, Stx16, Haus6, Klf10, Lpin2, Fasl, Ahi1, Sgcb, Ap3d1, Kmt5b, Ampd3, Gjb3, Rnf8, Cpne1, Ubl3,
Slk, E2f7, Gigyf2, Tmem186, Serbp1, Slc10a3, Cyp8b1, Klhl24, Smg5, Afg2a, Cox7a2, Aurkb, Il12a, Idh2, Homer1, Fndc1, Gprin3, Cstf2t, Rsrp1, Usp25, Mccc1, Dusp4, Sh3d19, Man1a2, Ube2e1,
Eif5a, Snip1, Pros1, Map4k3, Psmd5, Dgka, Tubgcp6, Hnrnpul1, Slf2, Itgav, Orc5, Abcc5, Snx25, Habp4, Adgre5, Top1, Lrrc42, Dlgap4, Ogfod1, Gnl3l, Ttc4, Patz1, Rubcn, Arhgap19, Efl1,
Dzip3, St8sia1, Tnnt1, Tnfrsf13b, Gpr137b, Mphosph8, Slc6a8, Podnl1, Cwc22, Rbbp4, Gatd3a, F2r, Arap1, Kansl1l, Pign, Ncoa5, Desi1, Rora, Pms1, Fhod3, Faim, Ints4, Cdh5, Ice1, 1110059G10Rik,
Miga1, Rpl37a, Nav2, Dnaja2, Mal2, Msl3l2, Mtdh, Lix1l, Nmd3, 2410004B18Rik, Lcp1, Stim2, Slc25a44, Gns, Atp8b2, Trappc10, Nrp2, Vps4b, Kat6a, Apex1, Hint1, Herpud1, Gk, Med7, Jup,
Itih1, Ppp1r3g, Mief2, Tlcd1, Zfp574, Mpdu1, Hycc2, Myo18a, Hars2, Cdk2, Lims1, Ube4a, Map4k2, Ist1, Tcp1, Fhl1, Cenpi, C1qtnf3, Ncoa2, Krt17, Helz, Dcaf8, Mkrn2, Ttyh2, Arl8b,
Rab12, Ints2, Rasgef1a, Fabp1, Cep57, Fbxo33, Mettl3, Copg1, Zdhhc7, Sirt1, Lrch2, Sptan1, Pdik1l, Chpf, Ndufb2, Tmem168, Stk10, Iars1, Sertad1, Pdzd8, Mpzl2, Mgll, Creb1, Vrk3, Gatad2a,
Ptgs1, Pitpnc1, Rnaseh2a, Skic3, Vta1, Wfdc21, Zc3h12d, Slco2a1, Nemp1, Rap1b, Sema4b, Tiam2, Bltp1, Usf3, Slc7a5, Sowahb, Zc3h12c, Scrib, Gak, A430005L14Rik, Atg9a, Prps1, Tle4, Arv1, Usp8,
Nup43, Psmd12, Nucks1, Usp7, Sesn3, Mark3, Rfwd3, Inpp4b, Spg11, Ube2d3, Mis18bp1, Strap, Ust, Micu2, Abtb2, Septin11, Trip13, Gc, Sec14l1, Hmox1, Arhgap1, Sigmar1, Il2rb, Aff4, Zfp24,
Lhfpl6, Ankrd11, Rexo1, Nol8, Cs, Akap9, Cemip2, Klf4, 1110002E22Rik, Slc27a2, Ggta1, Morf4l2, Ppp1r3b, Mad2l1, Magoh, Pcdhb22, Copb2, Rmp24, Igfbp1, Gnpda1, Uqcrb, Rasa2, Wdr19, Pias1, Adcy7,
Zbed6, Acsl1, Dedd, Nfil3, Plxnc1, Hnrnpab, Col6a2, Map3k8, Tspan12, Smg1, Slc35d3, Slc8a1, Cdc42bpa, H2-Q7, Akap11, Acvr2a, Smad3, Mga, Mgat5, Dapk1, Cyp2d10, Epm2aip1, H2bc8, Ecpas, Cnppd1,
Ctxnd1, Phactr4, Ccr4, Aopep, Dyrk1a, Plekha6, Brap, Cd44, Mrpl38, Stox2, Tardbp, Sesn2, Tcn2, Lck, Ptbp2, Patl1, Wbp1l, Ip6k2, Ttc3, Ddx17, Seh1l, Urb2, Nif3l1, Phc2, Setd5,
Apool, Arid4b, Ctsh, Mrpl13, Rplp0, Musk, Etfbkmt, Pm20d2, Rps13, Rbm27, Cap2, Slc37a4, Ythdf3, Trim13, Pkd2, Csnk2a1, Zdhhc18, Col5a1, Mki67, Abcb10, Col12a1, Qpct, Lrp11, Zbtb9, Haus1,
Ap4s1, Chic2, Dnajc10, Bphl, Aars1, Osgin2, Atp10a, Stab2, Spag5, Ethe1, Naa60, Mtmr3, Rarres2, Nxpe3, Galnt1, Mtarc1, Lamb1, Slc39a10, Asah2, Pxdn, Dpy19l1, Aip, Acin1, Derl2, Pigg,
Msl3, Prmt5, Clip4, Gtf3a, Slf1, Fhip2b, Slc4a1ap, Alg10, Elmo1, Paxbp1, Yaf2, Gars1, Srrt, Pbx3, Wdfy4, Cldn1, Zswim8, Rac1, Smoc2, Srek1, Tpr, Harbi1, Acox3, Pmf1, Sh3bp5l,
Agps, Cish, Ifih1, Amy1, Zfp703, Sox11, Neu1, Yme1l1, Cacna2d1, Mak16, Tjp3, Furin, Ppara, Mink1, Mlec, Cpsf2, Tcf20, Klhl20, C4b, Plxnd1, Bcl2l13, Gpr174, Cdc50a, Senp7, Antxr2,
Ppp4r3a, Ddx23, Polr3e, Ubqln1, Rnf167, Mtcl2, Washc4, Calm2, Phf21a, P2ry10b, Tex30, Reep6, Trim32, Prdm2, Jade1, Rab39b, Ptpn9, Pde4d, Acvr1b, Susd6, Strn, Agap2, Metap1, Eif4g2, Ucp2,
Zfp827, Tmem63b, Cops5, Sort1, Gbf1, Pogz, Rreb1, Satb1, Pggt1b, Nom1, Tmem106c, B4galt6, Ciao2a, Diaph2, Nup160, Zfp81, Mylk4, Dync1li2, Glce, Ppt2, Ift140, Cenpc1, Dusp1, Mmp14, Pnpt1,
Tmem71, Pafah1b1, Ahdc1, D5Ertd579e, Vps41, Get1, Nol10, Dclk1, Azi2, Pan3, Itm2a, Zfp212, Zfp53, Cisd1, Kmt2d, Mars2, Ttc9c, Retreg3, Synpo, Vps35l, Nap1l4, Tmx3, Emsy, Supt20, Anp32e,
Zc3h8, Slc25a47, Fbxo3, Fbxl17, Arhgef2, Tex261, Ptprb, H6pd, H4c1, Wdr35, Chrna1, Anapc7, Rgma, Skp2, Bcl2, Sos2, Crkl, Tgfbr2, Macir, Selenoi, Kyat1, Cry2, Golga1, Egr3, Asah1,
Gramd4, Nup54, Yeats2, Txndc15, Slc33a1, Gmnn, Cenpe, C8a, Faah, Kmt5c, Dnajb11, Gm45713, Serpina1d, Fnbp4, Ssr1, Ak4, Ptk2, Flt4, Prex1, Psma5, Eif5b, Ikzf2, BC004004, Stk26, Gga2,
Wnk1, Slc6a6, Rgs12, Zfp532, Ar, Sri, Dr1, Dennd4c, Tmem209, Gsk3b, Slc25a45, Stx11, Paip2b, Map3k12, Map4k5, Rras, Zfp251, Dennd2b, H3f3a, Lrrc47, Slc71a2, Klf12, Galnt2, Zmym1, Tax1bp1,
Ly6a, Tom1l2, Gsk3a, Apobec3, Smim7, Mrpl46, Ebf3, Clspn, Ss18l1, Dnaja3, Cnn3, Tmem164, Parg, Acsf2, Scyl1, Prpf8, Gtf2i, Ttk, Dync1h1, Sspn, Cdc14a, Zfp273, Park7, Fbln2, Scamp1,
Otulin, Kyat3, Mcm3, Psmc6, Mrc1, Gpn3, Rgs5, Cbfb, Ss18, Zbtb46, Psd4, Clpb, Ak3, Ccr5, Cpsf3, Rassf5, Nhlrc2, Kif5b, Fcgrt, Atp5f1a, Cped1, Kdm1a, Eif2ak1, Mpp1, Cdkn1b,
Prnp, Bmp2k, Snai2, Isoc1, Wasl, Trib1, Nol7, Enox2, Tk1, Traf3ip2, Stag1, Nsd1, Prkca, Kpnb1, Tmem50b, Pdcd6ip, Anp32a, Mical3, Naa40, Ctnnd1, Castor2, Bcl7b, Emc2, Slco1b2, Ppp1r3c,
Ppwd1, Acaa1a, Ctrb1, Dnajc13, Coq8a, Tmem167b, Mrpl21, Farp1, Btbd8, Mcub, Pitrm1, Vav2, Gtf2e1, Sf3a3, Rsrc2, Sdcbp, Map9, Fam216a, Ttc39b, H3f3b, Zscan26, Mthfd1l, Ate1, Ncapd2, Cenpl,
Hpd, Acvr1, Tent5a, Arf4, Efr3a, Zfp518a, Ints13, Dcp1a, Kdm4b, Cep97, Sp2, Grsf1, Grtp1, Plagl1, Nelfa, Wdr33, Slc7a1, Mapk6, Etv6, Snai1, Copb1, Angptl2, Adnp, Dgcr2, Tspan2,
Ipo8, Kif26b, Slc25a17, Pik3r4, Olfml2b, Ptch1, Tecpr1, Dock2, Gpr146, Cxcr4, Elf4, Pds5b, Stam, Ms4a4c, Slco4a1, Kit, Cd163, Med20, Oga, Chd4, Pik3c3, Ddx3y, Nek9, Uba7, Rpl30,
Fgfr1op2, Itgb1, Arhgef11, Nop53, Kif15, Uqcrh, Selenop, Slc25a25, Smu1, Nid1, Zmynd11, Arhgap45, Cyp2e1, Jak2, Shc1, Gen1, Nf2, Terf1, Tbc1d5, Uxs1, Ikzf1, Wbp11, Sema4d, Tmc8, Fibp,
Zmat3, G6pc3, Zfand6, Fth1, Ppp1r37, Gpr107, Mpv17, Tmed9, Ltap1, Ndufa5, Mtss2, Aff1, Tomm70a, Golga2, Fah, Rap1gap2, Mapk9, Diaph1, Ubald1, Zc3h7a, Il13ra1, Gtf2e2, Rps19bp1, Hoxc11, Fam76a,
Btbd7, Ltbp3, Rbm18, Igfbp4, Gne, Cep128, Dbr1, Ube2d2a, Dpyd, Fer, Nucb1, Prpf38b, Nuak2, Slc26a10, Gstp2, Dtd2, Irak1, Ctsd, Bbs12, Narf, Shprh, Endod1, Hmgxb4, Pcdhb18, Mospd2,
Creb3l3, Adgrf5, Ctif, Zcchc3, Csrp2, Trabd, Cbx5, Fam107b, Ca5b, Txlna, Mef2a, Zc3h13, Sypl1, Senp2, Fto, Sdhc, Pum3, Slc19a2, Zbtb47, Zhx2, Sh3bgrl, Esam, Cct3, Zcchc2, Apoc1,
Trp53bp2, Setd7, Ppm1g, Ezh1, Coro1b, Tmem69, Il10rb, Glud1, Ddc, Tsc1, Nipbl, Rcn2, Wdr37, Col1a2, Bcar3, Zranb2, Zfp608, Hp, Gphr, Sec14l4, Nelfb, Plscr4, Zfp800, Osbpl11, E2f3,
Ralgapa1, Zswim4, Cul3, Lama5, Akap10, Rxylt1, Txndc12, Tnfaip8l2, Rlim, Phf1, Adprh, Pask, Meaf6, Serp1, Vwa8, Pbxip1, Net1, Ube2v2, Sptlc2, Flt1, Aox3, Spred1, Gcnt2, Kctd12b, Akap6,
Smap1, Dtx3l, Prf1, E2f5, Dnttip2, Gzf1, Cers2, Ube2f, Mettl25b, Myof, Otud7b, Wwc2, Cep104, Dusp3, Dis3l2, Mdm2, Slc25a46, Ncor1, Ugt2b1, Arid5b, Tnrc18, Rbm6, Atm, Anapc1, Cab39l,
Mmgt1, Lrp12, Slc35a5, Thap4, Stard4, Pank1, Chd8, Smarcd1, Ralgps2, Map2k7, Prorsd1, Lrrc8c, Jrkl, Glod4, Esrp2, 1600014C10Rik, Nras, Kdm3b, Aim2, Xirp2, Fermt3, Reck, Arhgef3, Zfp422, Wdr43,
Cyp2c50, Znrf3, Raph1, Pxdc1, Pmaip1, Fam120a, Grpel1, Efcab14, Ubr4, Pdgfrb, Adamts6, Vkorc1, Ppp2r2d, Rad18, Siah1a, Wdr45, AI987944, Gimap1, Got1, Pdhb, Uso1, Atl3, P4hb, Pitx2, Slc20a1,
Cops4, Arhgap10, Qars1, Lrp6, P2rx4, Sec16b, Cul1, Zfp46, Sptssa, Cdc37, B9d2, Dguok, Trim35, Cybc1, Rbm38, Rab18, Pdk1, Ripk1, Sik2, Arl15, Kdm8, Ndel1, Arap2, Zfp518b, Pon1,
Cog6, Vps50, Psmc1, Ankrd46, Polg2, Mien1, Ralbp1, Vmn1r66, Chsy1, Zhx3, Gstcd, Pck1, Zfp106, Ccnl1, Limd2, Myh7, Srsf10, Tns3, Dus1l, Atxn2l, Dennd1b, Il4ra, Slc38a1, Mgst3, Wdtc1,
Atg5, Mapre1, Sun1, Scn5a, Mtmr4, Stc1, Pdcd7, Trim59, Unc13d, Eif4a1, mt-Co1, Il12rb2, Coro1a, Gatm, Erc1, Akr1c12, Prc1, Nox4, Atosb, Tiam1, Nhlrc3, Serpina3n, Ccna2, H1f2, Rps20,
Filip1l, Adsl, Kti12, Golph3, Hycc1, Adamts1, Tulp4, Edem1, Xpc, Tmed7, Clp1, Mest, Cdk4, Inca1, Hsdl2, Insig1, Pah, Map3k7, Irag2, Riox2, Specc1l, Irf1, Faf2, Spsb1, Atp11a,
Twsg1, Tfdp1, Ccar2, Sucla2, Birc3, Psme4, Cpsf4l, Kctd5, Eif2s1, Insr, Tnnt3, Kdm7a, Cox19, Pim1, Gpatch2l, Zfp516, Pik3r5, Dennd4b, Ktn1, Ctss, Ddx1, Atp1a1, Akr1c19, Il10, Hsd17b11,
Steep1, Tbc1d9b, Timm9, Rnf20, Lmf2, Lrp10, Cmtr1, Rsl1d1, Fbxo42, Parvg, Rtn3, Rpl37, Tnrc6a, Cdk16, Pdzrn3, Sacm1l, Pex1, Tia1, Polr3k, Snx12, Pum1, 4930503L19Rik, Actn4, Gpr171, Cse1l,
Cpeb2, Igf2bp3, Srfbp1, Emp1, Nek6, Pacsin2, Rnf44, Prkacb, Pdk3, C1qbp, Phf11c, Dtd1, Sema4f, Ncaph, Col4a1, Ift25, Sdhd, Fubp1, Prodh2, Bbx, Ehbp1l1, Ccne1, Cd4, Zfp451, Haus3,
Nsd3, Casc3, Pgk1, Ube2h, Gabpa, Exoc8, Rbbp5, Batf3, Nub1, Clcn3, Stard9, Slc39a3, Sec62, Slc36a1, Glipr1, Txnrd1, Clcc1, Slc27a4, Arf3, Cog3, Tgoln1, Klf7, Naxe, Sash1, Rnf130,
Trp53i13, Sesn1, Jph1, Zxdc, Kbtbd4, Sgpp1, Ncapd3, Hadhb, Bgn, Trappc4, Ephx2, Hhex, Atg4d, Ecd, Rap1gds1, Clint1, Adarb1, Neil1, Zbtb7a, Gmfb, Ifi27, Myo9a, Gpatch2, Ide, Nck2,
Nup62, Mtus1, Pik3cg, Khdc4, Prelp, mt-Cytb, Srrm1, Hlf, Rad54b, Melk, Nktr, Klf15, Paqr7, Anks1, Herpud2, Gmeb1, Entpd7, Pvr, Ythdc1, Itgb2, Fry, Slc4a7, Atosa, Pdia4, Mettl21a,
Katnal1, Slc41a1, Mrps22, Zfp318, Naa16, Nudt5, Zfp961, Kmt2c, Ssu72, Dhx9, Plek, Acads, Csf2rb, Ppil4, Gid4, Sar1a, Ankrd40, R3hdm1, Timm17a, Vapa, Rc3h1, Rasl12, Lrrc1, Ptger4, Usp33,
Gbp5, Fktn, Tapbpl, Eif4g3, Cep162, Ccdc47, Itga7, S1pr2, Abcc6, Gmpr2, Angpt1, Rchy1, Copg2, Cpm, Prrg1, Pgap1, Zc3hav1, Tspan13, Uqcr10, Ano10, Amotl1, Gm12185, G3bp1, Prkx, Kmt2b,
Themis, Pkia, Selp, Mre11a, Ppp6r3, Asap1, Ephb3, Fyttd1, Eif3k, Gls2, Hat1, Atf7, Vps53, Ubp1, Tfr2, Zfp677, Atp9b, Pals1, Sf3b1, Tars1, Jdp2, Tmem38a, Inpp4a, Slc16a6, Ano6,
Rdx, Pknox1, Palld, Thap12, Porcn, Rbm22, Pkn2, Tmem245, Mttp, Rnf19a, Cyb5r3, Wfs1, Nufip2, Tpp2, Mknk1, Lmbr1l, Trerf1, Ado, Eif3f, 9530068E07Rik, Pwwp2a, Mrps35, Rps6kb1, Zfyve16, Rab8b,
Dock9, Gys1, Tcta, Mfhas1, Mybl1, Ibtk, Tmx4, Trp53, Fam221a, Zbtb44, Atp2b4, Myo5a, Uhrf1, Cyp4b1, Cdc25b, Kpna3, Ifrd2, Nr2f2, Fam135a, Rc3h2, Ubash3a, Sell, Scaf4, Cyyr1, Lpp,
Fosb, Nrros, Ift81, Lpar6, Thoc3, Lims2, Slc11a2, Dlx3, Pomk, Phldb2, Polk, Dpp3, Crebrf, Wtap, Myh3, Tsc22d1, Ankrd17, Rab2a, Ppt1, Ube3a, Cep55, Fen1, Rnf10, Bicral, Mtpn,
H1f0, Mdh2, Gse1, Gosr2, Nfatc2, Lin7c, Jun, Prr5, Zfyve26, Acmsd, Ubtf, Samm50, Angptl4, Cpeb1, Dck, Bin1, Bod1, Prkcd, Hs6st1, Ncor2, Plaat3, Nlgn2, Zfp788, Tnpo3, Gng12,
Nme1, Ice2, Sp100, Kri1, Pcmt1, Mbd1, Ube2e2, Dipk1a, Tbrg1, Ube2b, Suv39h1, Zfp410, Ubox5, Cpne6, Stk24, Mrps18a, Hdac3, Ugt3a1, Uap1, Pdk2, Mcmbp, Nbeal2, Tmem98, Sod2, Hps5,
Ankrd28, Lrrcc1, Osbpl1a, Bclaf3, Nr2c2, Plekha8, Riox1, Ergic1, Ptrh2, Znfx1, Slc25a33, Zc3h4, Slc25a11, Dio1, Vps11, Panx1, Trib2, Ark2n, C1d, Fam8a1, Tnfsf11, Dnajb9, Cbx4, Eif4e3, Lrp8,
Nfya, Gpkow, Abcd1, Vcpip1, Lin54, Arhgap35, Cd274, Zfp689, Cep44, Nfia, Gnpnat1, Lonrf1, Gas2l3, Rpe, Wdr59, Tbc1d22a, Vldlr, Apeh, G6pdx, Plxnb2, Mfn2, Fasn, Scfd1, Idh3b, Dab2ip,
Arpp21, Vhl, Commd10, Fbxw11, Srbd1, Crtc2, Ddx39a, Fig4, Magt1, Rabep1, Piga, Mtor, Hint2, Dusp2, Prkcb, Cept1, Gbp2, Tm2d2, Tiprl, Ascc3, Cep290, Ralgapa2, Sardh, Rbm4, Ccpg1,
Lrp1, Peg10, Ubxn4, Atp7a, Ksr1, Fbxw2, Ptcd3, Mms19, Lrrc41, Scyl2, Pigf, Gys2, Anxa11, Zfhx3, Fip1l1, Bag1, Mbd4, Actb, Vmp1, Dyrk1b, Itih3, Camta2, Midn, Ivns1abp, Wdr13,
Dmd, Cd80, Arih1, Kif1b, Ankhd1, Zfp292, Ttbk2, Thoc6, Zfp707, Zfp236, Ptpn3, Jcad, Wdfy1, Plekho2, Mapre2, Wdr44, Arhgap29, Orc2, B4galt3, Ank1, Irs1, Kng1, Slc40a1, Abat, Ttyh3,
Pelp1, Slc25a24, Dsel, Dlg5, Nosip, Rnf139, Dmxl2, Srpk1, Sat1, Cst3, Zfp9, Calm3, Eif2ak2, Bsg, Serpina1e, Akr1c18, Clcn5, Mex3b, Rbm24, Selenot, Usp45, Dnajc3, Marchf2, 2610008E11Rik, Plekhf2,
Dhx57, Evi2, Lpcat1, Rnft1, Rngtt, Bms1, Trmt2b, Scp2, Maf, Rap2a, Yif1b, Rev3l, Fbxl9, Pnkd, Fkrp, Cyp39a1, Clic1, Ube2j1, Dync2i1, Cdc25a, Zbtb35, Plekhm2, Slc25a51, Lnx2, St8sia4,
Pacs2, Blm, Utp4, Lca5, Elk3, Rhod, Ddx56, Apoh, Ccser2, Rasal3, Mcm4, Nln, Slc26a2, Wbp2, Fyb1, Prpf19, Sun2, Rbfox2, Tfdp2, Edem2, Lancl3, Wsb1, Pdxdc1, Gpr68, Gtf2h1,
Fkbp14, Acadsb, Plk4, Ercc6l2, Pcgf5, Lypd6, Paf1, Ap4m1, Rad21, Maml3, Irf9, Ubap1, Nhsl3, Smim13, Als2, Cic, Hspb6, Zfp937, Zfr, Rsad2, Nin, Ccdc34, Mtrr, Icmt, Tgds,
S100pbp, Snx10, Zfp58, Igsf23, Met, Leo1, Tcf12, Ranbp10, Nup210, Trp53bp1, Gstk1, Tpra1, Rnf114, Trex1, Rcn1, Yes1, Ginm1, Rsu1, Trip10, Cnot4, Invs, Adgrg6, Napa, Smarcd3, Klf5,
Scd2, Sema6a, Pcmtd2, Cct7, Ece1, Sf3b3, Fgl2, Eif4h, Dcbld2, Gjb1, Prr15, Pex5, Ttc7, Zfp319, Slc49a3, Pbk, Marchf7, Cyp2f2, Fam111a, Dcaf11, Ikbkb, Ppp1r14c, Niban2, Cep85l, Zc2hc1a,
Eya3, Secisbp2l, Dusp10, Slc16a2, Map4, Tspyl1, Usp6nl, Paics, Rnf181, Sept2, Cfl2, Rbbp7, Shank2, E2f6, Trp53inp2, Jchain, Resf1, Natd1, Ly75, Mrpl16, Zfp160, Chst11, Nr1d2, Mtbp, Yap1,
H2-K1, Derpc, Esyt1, Polr3f, Arhgap24, Mapkapk5, Ank, Htra1, Grk5, Tmprss6, Gfpt1, Supt6, Osm, Cyria, Rnf150, Dcaf7, Myom1, Elovl2, Cnep1r1, Fem1b, Exosc10, Dph2, Ugt2b34, Spn, Rbl2,
Bzw1, Ctnnal1, Cpn2, Cd6, Map2k2, Oas3, Stau1, Med28, Gtf2a1, Lrrfip1, Cxxc1, Unc50, Tns1, Sptbn2, Aagab, Bahd1, Fanci, Rab3gap2, Zranb3, Bloc1s5, Eeig1, Mical2, Rtn4, Ppm1d, Dpagt1,
Pdpk1, Sepsecs, Supt7l, Zfp507, Ifnar2, Pcgf6, Gga3, Ppp4c, Trp53inp1, Ppm1b, Gramd2b, Tstd3, Cad, Mob1a, Myom2, Shcbp1, Zfp207, Tmem68, Dda1, Otud1, Asf1a, Fam133b, Mvp, Top2a, Nsmaf,
Btaf1, Gfra1, Tnfrsf1a, Zcchc14, Ppm1f, Tmem38b, Ppp1r15b, Tent4a, Phf20, Mfsd11, Atp6v1a, Epas1, Sgk3, Mindy2, Pole2, Psmc2, Chm, Rfc2, Ythdf2, Tmem47, Smarcad1, Afap1, Chst13, Cnot6l, Mpst,
Cpox, Cst7, Decr2, Npm1, Fat1, Wars1, Dnajc5, Slc25a16, Scyl3, Supt16, Ubc, Cnnm3, Ehbp1, Ptbp3, Garre1, Pcyox1, Hnrnpa0, Srp54c, Caprin1, Mapkapk2, Soat1, Etnk1, Stap1, Jam2, Cdadc1,
Gpt, Tspan9, Kbtbd8, Aass, Rrp1, Lamc1, Smpd2, Eif1ax, Ankrd12, Pxk, Dcaf13, Gtf3c2, Zeb2, Kitl, Pagr1a, Cdk17, Zfp770, Trmt6, Sobp, Tceal9, Rptor, Agl, Smim14, Mafa, Fsaf1,
Cd3g, Cks1b, Ipp, Crybg3, Clip1, Emc3, Cul4a, Klhl15, Tollip, Kat7, Dag1, Slx4ip, Cd81, Heatr3, Synj1, Nfib, Gna13, Crat, Reps2, Cfap36, Cwc15, Nop58, Ldb1, Atxn2, Ago1,
Pomgnt1, Mtch2, Pola2, Bhlhe40, Marchf5, Usp54, Bcl7a, Hnrnpr, Dstn, Rad51b, Ccm2, Zbtb43, Masp2, Suclg1, Arpp19, Mesd, Tanc2, Notch1, Wapl, Dennd5a, Fetub, Oaz2, Stx4a, Map4k1, Mecp2,
Ndrg3, Polr2b, Klhdc3, Ddx31, Tmem135, Cmtm6, Plcg1, Crim1, Cipc, Lrrc8b, Cd2, Rnase4, Hcfc1, Axin1, Bltp2, Cdca7, Serpina10, Tgif1, Eya4, Chek1, Atp6v0a2, Jarid2, Trim25, Smarcd2, Ackr5,
Tob2, Stub1, Cxcl12, Akt2, Kirrel1, Clcf1, Tmem18, Nufip1, Izumo1r, Kifbp, Tent2, Ifngr1, Aatf, Dbf4, Chlsn, Smg7, Hsd17b10, Phaf1, Pias4, Lin52, Pou2af1, Cdc27, Serinc5, Stard13, Afap1l2,
Tmem63a, Hoxa7, Prps1l3, Ank2, Pon2, Rhobtb1, Sgms2, Ints3, Zmym5, Celf2, Tmem123, Socs5, Ddx6, Atf6, Smim8, Sec22b, Oaf, Poglut1, Septin6, Atrx, Inafm2, Slc17a8, G2e3, Psip1, Gdi1,
Ctdspl2, Snx3, Tat, Pik3ip1, Rad23b, Coq7, Tmem65, Gzmb, Eef1akmt2, Rbbp9, Map4k4, Cog5, Ezr, Tut1, Gmip, Zzz3, Fyco1, Cops3, Dhx36, Rpusd4, P2ry10, Sqstm1, Fancd2, Cdip1, Tnks2,
Rab10, Celf1, Uroc1, Gimap7, Gata3, Shoc2, Zfhx4, Snd1, Guf1, Slc31a1, Hsd11b1, Lsm14a, Foxf2, Pxmp2, 4833439L19Rik, Luc7l2, Uqcc1, Jade3, Ddhd2, Lyset, Retreg2, Cmtm3, Tab2, Ndufaf4, Cntnap1,
Nr4a1, Pip4p1, Timm44, Slc38a2, Eif3d, Plcb2, Naa50, Serpina3k, Dst, Ssh1, Cmpk1, Fam219b, Sfmbt1, Pou2f1, Txndc5, Lbr, Micu3, Klhl18, Cplx2, Rnf38, Ccl4, Agpat5, Tmem97, Gpbp1, Dlat,
Tor3a, Gyg1, Ntn4, Dynlrb1, Ubn1, Sppl3, Ctc1, Hmox2, Rfx3, Stag2, Nipal3, Zwilch, Capg, Ccnk, Pip4p2, Rnf145, Maz, Spg21, Frmd4b, Mrs2, Mllt6, Ipo7, Chmp2a, Nsd2, Miso1,
Hadh, Sertad2, Trafd1, Map3k11, Setx, Tradd, Pfkfb1, Foxo3, Limd1, Pih1d1, Ptk2b, Rbsn, Stxbp5, Ccnd1, 1700066M21Rik, Cops7b, Plpp1, Fbxo25, Kantr, Kif16b, Elmod3, Ubr5, Cdca8, Brd7, Ryk,
Lins1, Trappc14, Smcr8, P2ry1, Kars1, Trim41, Rapgef2, Dus3l, Thap2, Cux1, Ankle2, Gucy1a1, Cask, Zdhhc6, Abca2, Arrb1, Ipo4, Babam1, Ppa1, Map3k20, Pcnx4, Mns1, Pacc1, Mfap3l, Smarca4,
Limk1, Cep83, Apoc2l, Pip5k1a, Atxn1l, Ppp1r9b, Slco5a1, Hacd3, Ypel3, Pabir2, Pakap, Gm20716, Zfp955b, Rnf149, Selenbp1, Plekhm3, Tmsb10, Plxna3, Gjb2, Cyp2d9, Mycbp2, Nans, Samhd1, Ggact, Ankra2,
Khdrbs1, Arhgap11a, Snx27, Mapkap1, Csgalnact1, Klhl12, Hells, Zbtb33, Vps25, Sf3a1, Cdc14b, Gdi2, Slc18a2, Cyp2c54, Zfp275, Rasa3, Hspa2, Lnpk, Dcp1b, Usp24, Tnfrsf4, Numa1, Shtn1, Mrpl10, Vopp1,
Naa12, Fhip1b, Rinl, Rab27a, Hspb7, Rttn, Chrm4, Lpgat1, Phf12, Dock7, Apom, Ncoa6, Pigq, Tlcd4, Cplane1, Trappc11, Bub1b, Ep300, Csde1, Zfp438, Med21, Spink5, Agpat3, Kat14, Atr,
Cenpx, Zfp664, Dolpp1, Ppp1r3e, Mbip, Maob, Cyp2d26, Stam2, Stard5, Ap4e1, Mycl, Cramp1, Son, Sec23b, Elf1, Gtf3c4, Tbc1d24, Psmd1, Daam1, Lancl1, Coq2, Csnk1d, Tvp23b, Cenpf, Bach1,
Tbp, Lat, Med1, Klhl6, Slc25a13, Tlr4, Itfg1, Alg8, Rprd2, Ubxn7, Nptn, Fbxo4, Tma7, Gtf2h2, Dgkz, Mmp19, Dlg3, Cd28, Htt, Atrn, Naa25, Tmtc2, Usp9x, Zbtb4, Smurf2,
Inpp5d, Nipsnap3b, Fpgt, Rif1, Tnnt2, Cdk6, Mrpl51, Fzd8, Gramd1c, Ccnt2, Pot1a, Ap1b1, Rab11a, Vamp2, Pmpcb, Strn4, Zfhx2, Itprid2, Arhgap26, Plod3, Pcdh7, Acbd3, Mprip, Usp53, Ap1ar,
Slc23a2, Dip2c, Ap4b1, Phyh, Slc29a1, Cercam, Cdkl4, Myo9b, Lig1, Erlin2, Tsc22d3, Crybg1, C1galt1, Ankrd50, Timp3, Bhlhb9, Socs3, Lman1, Eif3b, Pias2, Osbp, Cers6, Dennd5b, Vps8, Bloc1s6,
Mier3, Zfp87, Zfp708, Slc61a1, Rin2, Lrch4, Amz2, Tyms, Kat5, Rbm12b2, Capn7, Mn1, Lsm3, Zfp598, Zfp282, Ppp3r1, Brf1, Raly, Msh2, Zfp36l1, Ube3b, Dalrd3, Uba3, Arid1a, Cblb,
Slc35b4, Slc25a32, Rgs19, Klhl9, Ipo9, Zfp830, Paqr9, Dld, Pcgf3, Tnfsf14, App, Rai1, Gstt2, Me1, Mat1a, Slc38a4, Nek1, Stk17b, Fam13c, Egln1, Casp3, Leng1, Tbcb, Kpna4, Zfp644,
Epb41l2, Wwp1, Bach2, Zfp408, Spp1, Slc35e1, Gm49394, Cryab, Mkln1, Tmem170, Nfat5, Aunip, Ptpn4, Sppl2a, Hspa4l, Adam17, Fam162a, Mlxip, Psmb4, Zmiz1, Aldh2, Dgkh, Ces1c, Exoc5, Erp29,
Cdsn, 2510039O18Rik, Stx12, Klf3, Septin8, Trim33, Hagh, Ptbp1, Socs7, Kcnn3, Cd47, Atf1, Chordc1, Dnase1l3, Lnpep, Apbb3, Ctla4, Bet1, Cdkal1, Vdac2, St13, Cd164, Rbpj, Ephb4, Tmcc1,
Fam117b, Cpn1, Vps37a, Vsir, Leprot, Tgfbr1, Smim15, Npat, Fzd7, Tmem127, Mtln, Spata13, Add1, Dmrta2, Tln1, Ube2q2, Calcrl, Mfap3, Prdx2, Parp14, Rhot1, Slc35b2, Orai3, Anxa8, Pigr,
Rnf7, Anapc11, Dhx40, Skap2, Med6, Ankrd44, Rarg, Ogfod2, Tmed8, Otub1, Depdc5, Rfx7, Klf13, Sap130, Cytip, Gnptab, Grap2, Acacb, Map3k3, Lrch1, Wdr82, Hs2st1, Taf5, Cdca7l, Atxn7l1,
Polr3b, Dctn4, Fem1c, Brd8, Cep192, Eps15l1, Cops8, Trrap, Smad1, Lgr4, Arl2bp, Ankib1, Fkbp7, Tpx2, Dnajc24, Arpc4, Rragd, Nudt3, Nrbp1, Herc4, Isyna1, Oat, Arl6ip5

Targets supported by HITS-CLIP, Other, qPCR (2):
- Hif1a (hypoxia inducible factor 1, alpha subunit)
- Vegfa (vascular endothelial growth factor A)

Targets supported by HITS-CLIP, qCLASH (1):
Paip1
